Curated Gene Ontology annotations of one organism
Evidence codes: ISS sequence or structural similarity

fructan beta-(2,1)-fructosidase activity (molecular function, GO:0033948)
- 1-FEH (Fructan 1-exohydrolase): enables, ISS

Organism: Aegilops tauschii
